Organism: Caenorhabditis elegans
Source: WormEnrichr library GO Biological Process AutoRIF Predicted zscore
Set type: genes predicted for the term from their co-expression with genes already linked to it

Genes (200):
ani-1, apr-1, ari-1.4, arid-1, athp-1, C06A1.4, C08F8.3, C27D9.1, C49F5.6, C50B6.3, C50E3.5, C50F2.2, cbd-1, cdc-25.1, ced-3, cgh-1, cpb-3, cpg-1, crml-1, cye-1, cyk-4, D1044.6, dcap-2, deps-1, dgtr-1,
dna-2, dnj-5, drp-1, dut-1, ect-2, egg-3, egg-4, egg-5, egg-6, era-1, ergo-1, F02E8.4, F19B10.5, F23D12.2, F26G1.1, F31F6.1, F31F6.2, F31F6.3, F33E11.3, F41G3.6, F46B6.5, F55A12.5, F56C9.10, F56C9.6, fbxa-170,
gla-3, gld-3, gld-4, glp-1, gon-14, gpd-1, gpd-4, gsox-1, gyg-2, H04D03.2, hat-1, hcp-1, hira-1, hmg-12, hmp-2, hrde-1, hsr-9, icp-1, ifet-1, ima-2, imb-2, ints-7, inx-22, isw-1, K09E3.7,
K12D12.5, kin-4, klc-1, lat-1, lem-3, lem-4, lex-1, lin-36, maph-1.2, marc-3, mbtr-1, mcm-2, mcm-3, mcm-4, mcm-7, meg-1, meg-2, meg-3, meg-4, memi-1, memi-2, memi-3, mes-1, mes-4, mex-1,
mex-5, mex-6, mig-5, mip-1, mip-2, mre-11, mrp-4, nasp-2, nefr-1, nemp-1, nos-1, npp-10, npp-14, npp-21, npp-3, npp-7, npp-8, npp-9, ntl-2.2, oma-2, oops-1, orc-1, par-3, pash-1, patr-1,
pgap-1, picc-1, plk-1, pod-1, pold-1, pole-1, ppm-1.D, pqn-59, ptr-2, puf-10, puf-11, puf-3, puf-5, puf-6, puf-7, pup-2, R04D3.3, R09A8.2, rcor-1, rga-3, rict-1, rif-1.1, rnp-8, rnr-1, samp-1,
sas-1, scc-1, sep-1, set-9, sin-3, sinh-1, snpc-1.2, spd-2, spn-4, sqv-5, srgp-1, sumv-1, sun-1, sup-17, sur-2, T07C4.3, T19B4.5, T22D1.5, tbb-1, tbc-2, tbp-1, tcab-1, tim-1, tlk-1, trcs-2,
uba-1, ubq-1, ubr-5, ubxn-6, ufd-3, ulp-2, unc-71, usip-1, usp28, W04A8.6, W06B4.1, wago-1, wdr-5.3, wee-1.3, xnd-1, Y24F12A.1, Y43E12A.3, Y48G1C.8, Y53F4B.9, Y57A10A.31, Y73B3A.1, Y77E11A.7, zif-1, ztf-20, zwl-1

Gene list: regulation of protein localization to centrosome (GO:1904779)
